Gene list: FOXG1 human tf ARCHS4 coexpression
Species: Homo sapiens
Database: Enrichr library ARCHS4 TFs Coexp
Set type: genes whose expression correlates most with the named gene across public RNA-seq samples
Resource: http://amp.pharm.mssm.edu/archs4

Genes (299):
ABI2, AC007394.3, ACVR2A, ADD2, AEBP2, AFF2, AK3P5, AKAP9, AKT3, AMER2, AMPH, ANK2, ANKRD36, ANKRD36C, APC, ARHGAP21, ARK2C, ARL17B, ARMH4, ARRDC3, ARX, ASTN1, ATAT1, ATRX, B3GAT1,
BAZ2B, BICD1, CACNB4, CAMKV, CBX5, CCDC88A, CCND2, CDC7, CDH2, CDH4, CDK5R1, CDON, CELF3, CELF5, CENPV, CEP15, CEP170, CEP95, CHD7, CIBAR1, CLIP3, CORO2B, CPT1C, CRB1, CRMP1,
CRYZL1, CSRNP3, CSTPP1, CTB-2L9.1, CTD-2218G20.1, CTNNA2, CTNND2, CTTNBP2, CUX2, CXADR, DAB1, DCAF16, DCLRE1C, DCX, DISP3, DLG2, DLK1, DLL1, DLX2, DNA2, DOC2GP, DPYSL2, DPYSL4, DPYSL5, DTL,
DYNAP, EFR3B, EFS, ELAVL4, EML1, EMX1, EMX2, ENAH, ENC1, EPHA4, EPHA5, ETNK1, FAM110B, FAM13C, FAM171B, FERRY3, FEZ1, FEZF1, FEZF2, FNBP1L, FOXN2, FUT9, FXYD6, FZD3, GAREM1,
GDF11, GLI2, GLI3, GPR22, GRIA1, GRIA2, GRIK3, GSTA4, H2BW2, HECW1, HNRNPA1P40, HNRNPH1, IFT81, IL17RD, INTU, IQCF3, ISLR2, JAKMIP2, KALRN, KAT6B, KBTBD6, KCNQ3, KCNV1, KIAA0408, KIAA1549,
KIDINS220, KIF21A, KLHL23, KLHL7, LDHC, LHX2, LIX1, LLNLF-187D8.1, LRRC49, LRRC55, LRRC7, LRRC74BNL, LRRTM4, LUC7L, LUC7L3, MAB21L3, MAGED4, MAGED4B, MAGI2, MAP1B, MAP2, MAPK1IP1L, MARCHF6, MARCKS, MARK1,
MEX3A, MIR1915HG, MLLT11, MMS22L, MN1, MPDZ, MPPED1, MPPED2, MRPS6P2, MYEF2, MYT1L, NAV1, NBEA, NCAM1, NCAN, NDN, NEDD4L, NELL2, NFIA, NFIB, NHSL1, NKX2-1, NLGN3, NR2E1, NREP,
NTM, NTRK3, NUDT3, OTX1, PABPC1P11, PAK5, PCDHB2, PDS5B, PFN2, PGAP1, PHF21B, PHIP, PHLPP1, PJA1, PLXNA4, PNISR, PNMA1, POU3F2, POU3F3, PPFIA2, PRDM16, PRR36, PTBP2, PTPRD, PTPRZ1,
R3HCC1L, RBFOX2, RFX3, RGS7, RIMKLB, RNF182, RO60, ROBO2, RORB, RP1-138B7.4, RP11-1017G21.3, RP11-1264N5.1, RP11-162G10.1, RP11-325O24.5, RP11-390M11.1, RP11-560B16.5, RP11-631M6.2, RP11-638L3.4, RP3-403A15.5, RPGRIP1L, RPL17P40, RPS15AP38, RUFY2, RUFY3, RUNX1T1,
SANBR, SATB2, SEPTIN3, SETBP1, SEZ6, SH3GL1P1, SHC3, SHPRH, SIX3, SKA2, SLC44A5, SLITRK2, SNCAIP, SOX1, SOX12, SOX4, SOX5, SOX6, SP8, SRGAP1, SRGAP3, SRSF12, ST18, ST8SIA1, ST8SIA2,
STMN1, STOX2, SUZ12P1, SYNE2, TAF1B, TCF4, TCTN1, TENM4, THAP12P9, TIA1, TMEM169, TMSB15A, TNKS, TP53BP1, TRIM13, TRIM2, TRIM36, TTC28, TTC3, TTLL7, TTYH1, TUBA1A, TUBB2B, TUBB3, TUT4,
UBE2Q2P2, USP11, VAX1, WASF1, WNK3, WTAP, XPR1, YWHAZP4, ZBED5, ZBTB18, ZDHHC15, ZFP37, ZIC4, ZNF286A, ZNF286B, ZNF292, ZNF37BP, ZNF382, ZNF471, ZNF518B, ZNF532, ZNF704, ZNF721, ZNF91
